serine-type peptidase activity
Canis lupus familiaris, Gene Ontology annotations

Catalysis of the hydrolysis of peptide bonds in a polypeptide chain by a catalytic mechanism that involves a catalytic triad consisting of a serine nucleophile that is activated by a proton relay involving an acidic residue (e.g. aspartate or glutamate) and a basic residue (usually histidine).

Identifier: GO:0008236
Parent terms: is a peptidase activity; is a serine hydrolase activity
Child terms with annotated genes: serine-type endopeptidase activity (160); serine-type exopeptidase activity (10)
Aspect: molecular function
Evidence codes: IBA biological aspect of ancestor; IEA electronic annotation; ISS sequence or structural similarity

Genes annotated directly (4):
- TMPRSS4 (transmembrane serine protease 4): enables, IBA; IEA
- FAM111B (FAM111 trypsin like peptidase B): enables, IBA; IEA
- TPP1 (tripeptidyl peptidase 1): enables, IEA; ISS PMID:14609438
- PRSS33 (serine protease 33): enables, IBA; IEA

Genes annotated directly: enables, IEA (26):
FURIN, PREP, HTRA1, HTRA3, ENDOU, PCSK2, PCSK6, FAP, DPP10, PREPL, ELANE, APEH, PCSK1, RBP3, IMMP2L, DPP4, DPP6, IMMP1L, TPP2, PCSK5, PRSS12, DPP9, CTSG, PCSK7, PCSK4,
DPP8

Genes annotated directly: enables, IBA (24):
- A0A8I3RRI7
- FAM111A (FAM111 trypsin like peptidase A)
- LOC100684662
- LOC102151714
- LOC119881700
- LOC476356 (putative serine protease 47)
- LOC482172
- PRSS22 (serine protease 22)
- PRSS27 (serine protease 27)
- PRSS32 (serine protease 32)
- PRSS48 (serine protease 48)
- PRSS50 (serine protease 50)
- PRSS55 (serine protease 55)
- PRSS8 (serine protease 8)
- TMPRSS11A (transmembrane serine protease 11A)
- TMPRSS11D (transmembrane serine protease 11D)
- TMPRSS11F (transmembrane serine protease 11F)
- TMPRSS11G (transmembrane serine protease 11G)
- TMPRSS13 (transmembrane serine protease 13)
- TMPRSS15 (transmembrane serine protease 15)
- TMPRSS3 (transmembrane serine protease 3)
- TMPRSS5 (transmembrane serine protease 5)
- TMPRSS6 (transmembrane serine protease 6)
- TMPRSS9 (transmembrane serine protease 9)

Further genes annotated to more specific terms (121):
A0A8I3MN19, A0A8I3MXZ2, A0A8I3N876, A0A8I3NV42, A0A8I3P5C4, A0A8I3P9Y0, A0A8I3PP67, ACE, ACR, C1R, C1RL, C1S, C2, CD163, CD5L, CELA1, CFB, CFD, CFI, CLPP, CMA1, CORIN, CPVL, CSMD2, CTRB2,
CTRL, CTSA, CTSH, DHODH, DPP7, EML3, F10, F11, F12, F2, F7, F9, GZMA, GZMB, GZMK, HABP2, HGFAC, HP, HPN, HTRA2, HTRA4, KLK1, KLK10, KLK11, KLK12,
KLK13, KLK14, KLK15A, KLK2, KLK4, KLK5, KLK7, KLK8, KLK9, KLKB1, LOC100049001, LOC100688918, LOC119881487, LOC448801, LOC475521, LOC478196, LOC478220, LOC479649, LOC479874, LOC482175, LOC609323, LONP1, LONP2, LTF, MASP1,
MASP2, MBTPS1, MFRP, MMP8, MSR1, OVCH2, PAMR1, PARL, PLAT, PLAU, PLG, PRCP, PROC, PRRG3, PRRG4, PRSS16, PRSS2, PRSS23, PRSS35, PRSS36, PRSS38, PRSS51, PRSS53, PRSS54, PRSS56,
PRSS57, PRSS58, PRSS59, PRSS61, RHBDD1, RHBDD2, RHBDD3, RHBDF1, RHBDL1, RHBDL2, RHBDL3, SCARA5, SCPEP1, SEC11A, SEC11C, ST14, TMPRSS12, TMPRSS2, TMPRSS7, TYSND1, UBAC2
